# pontocerebellar hypoplasia

Organism: Danio rerio
Source: Alliance of Genome Resources disease annotations
Evidence codes: IEA electronic annotation; TAS traceable author statement

A neurodegenerative disease that is characterized by underdevelopment of the pons and cerebellum.

Associated genes (9):
- ampd1 (adenosine monophosphate deaminase 1 (isoform M)): implicated via orthology, IEA based on AMD1 (Sce)
- ampd2a (adenosine monophosphate deaminase 2a): implicated via orthology, IEA based on AMD1 (Sce)
- ampd2b (adenosine monophosphate deaminase 2b): implicated via orthology, IEA based on AMD1 (Sce)
- ampd3a (adenosine monophosphate deaminase 3a): implicated via orthology, IEA based on AMD1 (Sce)
- ampd3b (adenosine monophosphate deaminase 3b): implicated via orthology, IEA based on AMD1 (Sce)
- clp1 (cleavage factor polyribonucleotide kinase subunit 1): implicated via orthology, IEA based on CLP1 (Sce)
- prdm13 (PR domain containing 13): implicated via orthology, IEA based on PRDM13 (Hsa)
- tbc1d23 (TBC1 domain family, member 23): implicated, TAS PMID:28823706
- toe1 (target of EGR1, exonuclease): implicated, TAS PMID:28092684

Further genes annotated to more specific terms (23):
sepsecs, ppil1, minpp1b, tsen2, coasy, tsen34, exosc3, exosc8, atad3, exosc9, vps53, pclob, exosc1, slc25a46, rars2, vps51, vrk1, minpp1a, chmp1a, tsen54, pcloa, tsen15, cdc40

Identifier: DOID:0060264
Synonyms: congenital pontocerebellar hypoplasia; PCH; PONTONEOCEREBELLAR HYPOPLASIA
Parent terms: is a neurodegenerative disease; is a cerebellar disease
Child terms with annotated genes: pontocerebellar hypoplasia type 3 (2); pontocerebellar hypoplasia type 4 (1); pontocerebellar hypoplasia type 5 (1); pontocerebellar hypoplasia type 6 (1); pontocerebellar hypoplasia type 7 (1); pontocerebellar hypoplasia type 8 (1); pontocerebellar hypoplasia type 9 (2); pontocerebellar hypoplasia type 10 (1); neonatal lethal pontocerebellar hypoplasia, hypotonia, and respiratory insufficiency syndrome (1); pontocerebellar hypoplasia type 1 (6); pontocerebellar hypoplasia type 11 (1); pontocerebellar hypoplasia type 14 (1); pontocerebellar hypoplasia type 15 (1); pontocerebellar hypoplasia type 12 (1); pontocerebellar hypoplasia type 2 (6); pontocerebellar hypoplasia type 13 (1); pontocerebellar hypoplasia type 16 (2)
